Organism: Candida parapsilosis CDC317
Source: Gene Ontology annotations
Aspect: biological process
Evidence codes: IEA electronic annotation

Genes annotated directly (1):
- SNF1 (AMP-activated serine/threonine-protein kinase catalytic subunit): acts upstream of or within, IEA

GO term: CAMKK-AMPK signaling cascade
The series of molecular signals in which calmodulin-dependent protein kinase activity enabled by a CAMKK directly activates an AMPK. The cascade begins with calmodulin binding calcium which in turn binds CAMKK enabling its calmodulin-dependent protein kinase activity. The cascade ends with AMP-activated protein kinase activity.
Identifier: GO:0061762
Parent terms: is a calcium-mediated signaling
